Disease: Ewing sarcoma
Species: Mus musculus
Database: Alliance of Genome Resources disease annotations
Description: A connective tissue cancer that has material basis in neural crest cells derives from undeveloped, undifferentiated neuroectoderm.
Identifier: DOID:3369
Synonyms: ES; Ewing's family localized tumor; Ewing's Sarcoma; Ewing's sarcoma/peripheral primitive neuroectodermal tumor; Ewing's Tumor; Ewings sarcoma
Parent terms: is a sarcoma; is a connective tissue cancer
Evidence codes: IEA electronic annotation

Associated genes (5):
- Ewsr1 (Ewing sarcoma breakpoint region 1): implicated via orthology, IEA based on EWSR1 (Hsa)
- Grtp1 (GH regulated TBC protein 1): implicated via orthology, IEA based on MSB3 (Sce), MSB4 (Sce)
- Kdm3a (lysine (K)-specific demethylase 3A): marker via orthology, IEA based on KDM3A (Hsa)
- Tbc1d10a (TBC1 domain family, member 10a): implicated via orthology, IEA based on MSB3 (Sce)
- Tbc1d10c (TBC1 domain family, member 10c): implicated via orthology, IEA based on MSB3 (Sce)
